DNA nucleotidylexotransferase activity
Xenopus tropicalis, Gene Ontology annotations

Catalysis of the reaction: deoxynucleoside triphosphate + DNA(n) = diphosphate + DNA(n+1); template-independent extension of the 3'-end of a DNA strand by one nucleotide at a time.

Identifier: GO:0003912
Parent terms: is a DNA polymerase activity
Aspect: molecular function
Evidence codes: IBA biological aspect of ancestor; IEA electronic annotation

Genes annotated directly (1):
- dntt (DNA nucleotidylexotransferase): enables, IEA; IBA
